microRNA set: TNFRSF11B
Species: Homo sapiens
Database: miEAA, NPInter mature

microRNAs (18):
- hsa-miR-1224-3p
- hsa-miR-1294
- hsa-miR-132-3p
- hsa-miR-144-3p
- hsa-miR-3116
- hsa-miR-3125
- hsa-miR-33b-3p
- hsa-miR-4251
- hsa-miR-4261
- hsa-miR-4316
- hsa-miR-4324
- hsa-miR-450b-3p
- hsa-miR-490-3p
- hsa-miR-515-3p
- hsa-miR-519e-3p
- hsa-miR-550a-5p
- hsa-miR-582-3p
- hsa-miR-769-3p
